Organism: Canis lupus familiaris
Source: Gene Ontology annotations
Aspect: molecular function
Evidence codes: IBA biological aspect of ancestor; IEA electronic annotation

Genes annotated directly (1):
- RAG1 (recombination activating 1): contributes to, IBA | enables, IEA

GO term: double-stranded DNA endonuclease activity
Catalysis of the hydrolysis of ester linkages within a double-stranded DNA molecule by creating internal breaks.
Identifier: GO:1990238
Synonyms: double-stranded DNA endodeoxyribonuclease activity
Parent terms: is a DNA endonuclease activity; is a hydrolase activity, acting on ester bonds
